# encephalopathy due to defective mitochondrial and peroxisomal fission 1

Organism: Rattus norvegicus
Source: Rat Genome Database disease ontology annotations
Evidence codes: ISO sequence orthology

A syndrome that has material basis in heterozygous mutation in the DNM1L gene, and is characterized by delayed psychomotor development and has symptom hypotonia that may lead to death in childhood.

Genes annotated directly (2):
- Dnm1l (dynamin 1-like): ISO from OMIM; ISO from ClinVar PMID:12618434
- Osbpl7 (oxysterol binding protein-like 7): ISO from ClinVar PMID:25741868

Identifier: DOID:0070347
Synonyms: DNM1L-RELATED MITOCHONDRIAL DISORDERS; EMPF; EMPF1; ENCEPHALOPATHY, LETHAL, DUE TO DEFECTIVE MITOCHONDRIAL PEROXISOMAL FISSION 1; lethal encephalopathy due to defective mitochondrial and peroxisomal fission; lethal encephalopathy due to defective mitochondrial and peroxisomal fission 1
Parent terms: is a syndrome; is a Encephalopathy due to Defective Mitochondrial and Peroxisomal Fission
